PMC3515772-11481 2012 9409 MOESM1 ESM.xls-ART-HAND Vs AD-Down-regulated Genes In ART-HAND And AD
Homo sapiens, Enrichr library Rummagene signatures

Study: PMC3515772
Set type: gene sets mined from supplementary tables of open-access papers
Resource: https://rummagene.com/

Labelled down (11):
- RAB40A (RAB40A, member RAS oncogene family)
- RECQL5 (RecQ like helicase 5)
- PDE4DIP (phosphodiesterase 4D interacting protein)
- APC (APC regulator of Wnt signaling pathway)
- MAP1B (microtubule associated protein 1B)
- DDX6 (DEAD-box helicase 6)
- BTBD3 (BTB domain containing 3)
- RAB40B (RAB40B, member RAS oncogene family)
- CX3CR1 (C-X3-C motif chemokine receptor 1)
- RAB40AL (RAB40A like)
- SERINC3 (serine incorporator 3)
